# Calcium-ion Regulated Exocytosis (GO:0017156)

Organism: Homo sapiens
Source: Enrichr library GO Biological Process 2026
Set type: genes annotated to a Gene Ontology biological process
Resource: http://www.geneontology.org/

Genes (18):
- SYT7 (synaptotagmin 7)
- DOC2B (double C2 domain beta)
- RIMS1 (regulating synaptic membrane exocytosis 1)
- PPP3CB (protein phosphatase 3 catalytic subunit beta)
- VAMP7 (vesicle associated membrane protein 7)
- VAMP2 (vesicle associated membrane protein 2)
- TSPAN18 (tetraspanin 18)
- MYH9 (myosin heavy chain 9)
- ARL8B (ARF like GTPase 8B)
- NLRP5 (NLR family pyrin domain containing 5)
- RASEF (RAS and EF-hand domain containing)
- ORAI1 (ORAI calcium release-activated calcium modulator 1)
- SCIN (scinderin)
- CLTRN (collectrin, amino acid transport regulator)
- SYT11 (synaptotagmin 11)
- RIMS2 (regulating synaptic membrane exocytosis 2)
- RIMS3 (regulating synaptic membrane exocytosis 3)
- SDF4 (stromal cell derived factor 4)
